# Nager acrofacial dysostosis

Organism: Rattus norvegicus
Source: Alliance of Genome Resources disease annotations
Evidence codes: IEA electronic annotation

An acrofacial dysostosis characterized by underdeveloped cheek bones, very small lower jaw, cleft palate, defects in the middle ear, absent eyelashes, and a notch in the lower eyelids called a coloboma, in children.

Associated genes (1):
- Sf3b4 (splicing factor 3B subunit 4): implicated via orthology, IEA based on SF3B4 (Hsa)

Identifier: DOID:5768
Synonyms: acrofacial dysostosis 1, Nager type; Acrofacial Dysostosis, Nager Type; AFD; AFD1; AFD, Nager type; Mandibulofacial dysostosis, Treacher Collins type, with limb anomalies
Parent terms: is a acrofacial dysostosis; is a Mandibulofacial Dysostosis
